Set: skull base neoplasm
Species: Homo sapiens
Database: Harmonizome dataset DISEASES Text-mining Gene-Disease Association Evidence Scores
Set type: disease
Association: gene-disease associations from automated text-mining of biomedical literature
Measurement: association by text-mining

Genes (106):
POMC, AVP, IGF1, PRL, TRH, SCRT1, PROP1, MCM6, INS, FAR2, LEP, GHRL, ADAMDEC1, IGFBP3, GNRH1, GHRH, FOXRED1, OTP, SUDS3, KRT8, HCRT, PYY, MTAP, IGFBP1, GH1,
SST, NDUFS3, MIER1, RBP2, POU1F1, KRT84, GHRHR, MMP20, FABP5, CTNNB1, SATB2, LGALS3, CFAP74, HESX1, KRT7, NR4A3, CYS1, MMP2, MMP1, GHR, EPCAM, KRT83, CRABP2, INTS11, THEM4,
MET, RBFOX3, KITLG, CA9, PLAUR, OR10A4, RECK, TP53, MID2, AIP, KRT14, AGRP, PLAU, ENAM, PTTG1, VEGFA, MTA1, LEPR, TIMP4, SULT1A1, MKI67, PCNA, SP7, IDH1, GSK3B,
SMUG1, SLC25A16, AMELY, MAP2, B4GALT5, PDPN, FXYD5, FSCN3, KRT5, AMELX, RICTOR, GNA11, NF2, CD163, HLA-C, NOTCH1, SSTR2, MMD, VWF, FN1, TTR, SYP, FTL, FTH1, WT1,
PGR, F8, LEF1, CST7, MIR145, MC4R
